Organism: Homo sapiens
Source: miEAA, miRWalk GO mature

microRNAs (20):
- hsa-miR-124-3p
- hsa-miR-92a-3p
- hsa-miR-193b-3p
- hsa-miR-34a-5p
- hsa-miR-16-5p
- hsa-miR-21-5p
- hsa-miR-24-2-5p
- hsa-miR-505-3p
- hsa-miR-877-3p
- hsa-miR-145-5p
- hsa-miR-17-3p
- hsa-miR-375-3p
- hsa-miR-133a-3p
- hsa-miR-26b-5p
- hsa-miR-1-3p
- hsa-miR-30b-5p
- hsa-miR-615-3p
- hsa-miR-335-5p
- hsa-miR-320a-3p
- hsa-miR-324-5p

microRNA set: GO0006937 regulation of muscle contraction
